# mammary gland epithelial cell differentiation

Organism: Homo sapiens
Source: Harmonizome dataset GO Biological Process Annotations 2015
Set type: biological process

The process in which a relatively unspecialized epithelial cell becomes a more specialized epithelial cell of the mammary gland. (Gene Ontology, GO_0060644)

Genes (16):
- CEBPB (CCAAT enhancer binding protein beta)
- AKT2 (AKT serine/threonine kinase 2)
- FOXF1 (forkhead box F1)
- SMO (smoothened, frizzled class receptor)
- PTCH1 (patched 1)
- HIF1A (hypoxia inducible factor 1 subunit alpha)
- HOXA5 (homeobox A5)
- ID2 (inhibitor of DNA binding 2)
- IRF6 (interferon regulatory factor 6)
- MGMT (O-6-methylguanine-DNA methyltransferase)
- ERBB4 (erb-b2 receptor tyrosine kinase 4)
- FOXB1 (forkhead box B1)
- ELF5 (E74 like ETS transcription factor 5)
- ZNF703 (zinc finger protein 703)
- PRLR (prolactin receptor)
- AKT1 (AKT serine/threonine kinase 1)

Link: http://amigo.geneontology.org/amigo/term/GO:0060644
